# opercular artery

Organism: Danio rerio
Source: ZFIN single-gene phenotypes, by affected structure or process
Aspect: zebrafish anatomy

The opercular artery arises from the hyoid stump on the first aortic arch, then follows the lateral margin of the operculum (gill covering) ventrally to reconnect into the proximal part of the first aortic arch.

Genes whose perturbation gives this phenotype (2):
- chd7 (chromodomain helicase DNA binding protein 7): (morphology) chd7<sr5/sr5>; hu7185Tg ZDB-PUB-221227-3; (decreased diameter) chd7<sr5/sr5>; hu7185Tg ZDB-PUB-221227-3
- kmt2d (lysine methyltransferase 2D): (decreased size) kmt2d<zy59/zy59>; la116Tg ZDB-PUB-190904-3; (has extra parts of type angiogenic sprout) kmt2d<zy59/zy59>; la116Tg ZDB-PUB-190904-3

Identifier: ZFA:0005022
Synonyms: ORA
Parent terms: is a anatomical entity; is a artery
